# GO0043130 ubiquitin binding

Organism: Rattus norvegicus
Source: miEAA, miRWalk GO mature

microRNAs (1):
- rno-miR-23b-3p
